# regulation of kinase activity (GO:0043549)

Organism: Homo sapiens
Source: miEAA, GO Annotations indirect mature

microRNAs (167):
hsa-miR-4779, hsa-miR-520a-5p, hsa-miR-3619-5p, hsa-miR-4680-5p, hsa-miR-450b-3p, hsa-miR-3187-3p, hsa-miR-4516, hsa-miR-17-3p, hsa-miR-3126-3p, hsa-miR-3144-5p, hsa-miR-1250-3p, hsa-miR-153-5p, hsa-miR-4436b-3p, hsa-miR-4768-5p, hsa-miR-5089-5p, hsa-miR-501-3p, hsa-miR-5693, hsa-miR-4533, hsa-miR-452-3p, hsa-miR-548x-5p, hsa-miR-7850-5p, hsa-miR-4755-3p, hsa-miR-130b-5p, hsa-miR-1909-3p, hsa-miR-3910,
hsa-miR-3149, hsa-miR-26b-5p, hsa-miR-4514, hsa-miR-4668-5p, hsa-miR-548aq-3p, hsa-miR-150-5p, hsa-miR-6077, hsa-miR-767-5p, hsa-miR-6873-5p, hsa-miR-8071, hsa-miR-3202, hsa-miR-491-5p, hsa-miR-6513-5p, hsa-miR-6847-3p, hsa-miR-6808-5p, hsa-miR-3167, hsa-miR-6810-5p, hsa-miR-664a-5p, hsa-miR-4435, hsa-miR-939-5p, hsa-miR-7843-5p, hsa-miR-548g-5p, hsa-miR-3150a-3p, hsa-miR-3616-3p, hsa-miR-4790-3p,
hsa-miR-6514-3p, hsa-miR-3919, hsa-miR-6817-3p, hsa-miR-4434, hsa-miR-6773-3p, hsa-miR-6825-5p, hsa-miR-6790-3p, hsa-miR-218-5p, hsa-miR-4794, hsa-miR-6873-3p, hsa-miR-769-3p, hsa-miR-5187-5p, hsa-miR-548ah-3p, hsa-miR-378a-5p, hsa-miR-4531, hsa-miR-876-5p, hsa-miR-4692, hsa-miR-7110-3p, hsa-miR-4802-3p, hsa-miR-3064-5p, hsa-miR-548an, hsa-miR-525-5p, hsa-miR-548am-3p, hsa-miR-548aj-3p, hsa-miR-4753-3p,
hsa-miR-1296-3p, hsa-miR-214-3p, hsa-miR-4481, hsa-miR-4684-5p, hsa-miR-4266, hsa-miR-149-5p, hsa-miR-548c-3p, hsa-miR-9500, hsa-miR-6131, hsa-miR-3123, hsa-miR-6893-5p, hsa-miR-4701-5p, hsa-miR-1468-3p, hsa-miR-6079, hsa-miR-6833-3p, hsa-miR-1972, hsa-miR-6728-5p, hsa-miR-3175, hsa-miR-3158-5p, hsa-miR-6856-5p, hsa-miR-548x-3p, hsa-miR-34a-5p, hsa-miR-764, hsa-miR-6880-5p, hsa-miR-1290,
hsa-miR-4652-5p, hsa-miR-3191-3p, hsa-miR-6821-3p, hsa-miR-101-3p, hsa-miR-214-5p, hsa-miR-6771-3p, hsa-miR-1343-5p, hsa-miR-1184, hsa-miR-6811-5p, hsa-miR-6758-5p, hsa-miR-8070, hsa-miR-215-3p, hsa-miR-1205, hsa-miR-129-5p, hsa-miR-3119, hsa-miR-4259, hsa-miR-4632-5p, hsa-miR-548s, hsa-miR-6510-5p, hsa-miR-7154-3p, hsa-miR-216b-5p, hsa-miR-761, hsa-miR-3663-5p, hsa-miR-6879-5p, hsa-miR-24-3p,
hsa-miR-6722-3p, hsa-miR-640, hsa-miR-6811-3p, hsa-miR-3165, hsa-miR-203b-3p, hsa-miR-125a-3p, hsa-miR-7107-3p, hsa-miR-502-3p, hsa-miR-582-5p, hsa-miR-5004-3p, hsa-miR-198, hsa-miR-3169, hsa-miR-4745-5p, hsa-miR-548f-5p, hsa-miR-6763-5p, hsa-miR-6759-3p, hsa-miR-6504-5p, hsa-miR-186-3p, hsa-miR-940, hsa-miR-548aj-5p, hsa-miR-548ae-3p, hsa-miR-4736, hsa-miR-4515, hsa-miR-4425, hsa-miR-548j-3p,
hsa-miR-5703, hsa-miR-6747-3p, hsa-miR-651-3p, hsa-miR-7158-3p, hsa-miR-6753-3p, hsa-miR-548aw, hsa-miR-4635, hsa-miR-7977, hsa-miR-4695-5p, hsa-miR-588, hsa-miR-383-3p, hsa-miR-6511b-5p, hsa-miR-6735-5p, hsa-miR-6504-3p, hsa-miR-4284, hsa-miR-3934-5p, hsa-miR-3675-3p
